# regulation of invasive growth in response to glucose limitation

Organism: Aspergillus nidulans FGSC A4
Source: Gene Ontology annotations
Aspect: biological process
Evidence codes: IEA electronic annotation

Any process that modulates the frequency, rate or extent of invasive growth in response to glucose limitation.

Genes annotated directly (1):
- snf4 (AMP-activated serine/threonine-protein kinase regulatory subunit SNF4): involved in, IEA

Further genes annotated to more specific terms (1):
- ANIA_02278 (putative RSC complex subunit (Sth1))

Identifier: GO:2000217
Parent terms: is a regulation of growth of unicellular organism as a thread of attached cells
Regulates: regulates invasive growth in response to glucose limitation
Child terms with annotated genes: positive regulation of invasive growth in response to glucose limitation (1)
